Relations of Homo sapiens AMTN in MSigDB transcription factor motif sets, through Pathway Commons

AMTN has its expression controlled by CEBPA; CEBPB; IRF1; NKX2-1; STAT1.